GO term: 3'-nucleotidase activity
Species: Drosophila melanogaster
Database: Gene Ontology annotations
Description: Catalysis of the reaction: a 3'-ribonucleotide + H2O = a ribonucleoside + phosphate.
Identifier: GO:0008254
Synonyms: 3' nucleotidase activity
Parent terms: is a nucleotidase activity
Aspect: molecular function
Evidence codes: IBA biological aspect of ancestor

Genes annotated directly (1):
- CG15743 (uncharacterized protein): enables, IBA
